Phenotype: tracheocyte
Species: Drosophila melanogaster
Database: FlyBase phenotype annotations (phenotypic class, or the anatomical structure affected)
Description: Epithelial cell of the tracheal epithelium.
Identifier: FBbt:00005038
Parent terms: is a epithelial cell; part of tracheal system
Child terms with annotated genes: larval tracheocyte (20); tracheolar cell (8); tracheal node cell (1)

Genes whose perturbation gives this phenotype (1):
- Lac (Lachesin): Lac<BG01462> (embryonic stage) PMID:14681183; Lac<2> (embryonic stage) PMID:14681183

Further genes annotated to more specific terms (27):
- trh (trachealess)
- crp (cropped)
- crb (crumbs)
- bnl (branchless)
- Zif (Zinc-finger protein)
- Vha26 (Vacuolar H[+]-ATPase 26kD subunit)
- wg (wingless)
- Blimp-1 (Blimp-1)
- dpy (dumpy)
- Tango1 (Transport and Golgi organization 1)
- pio (piopio)
- shrb (shrub)
- srp (serpent)
- mmy (mummy)
- Src42A (Src oncogene at 42A)
- Np (Notopleural)
- N (Notch)
- Vha13 (Vacuolar H[+] ATPase 13kD subunit)
- shg (shotgun)
- InR (Insulin-like receptor)
- E2f1 (E2F transcription factor 1)
- pck (pickel)
- tyn (trynity)
- kkv (krotzkopf verkehrt)
- emp (epithelial membrane protein)
- bor (belphegor)
- apn (apnoia)
